microRNA: mmu-miR-3068-5p
Species: Mus musculus
Database: DIANA-TarBase v9

Targets supported by qCLASH (2):
- Chp1 (calcineurin-like EF hand protein 1)
- Kdm5a (lysine demethylase 5A)
